midbrain dopaminergic neuron differentiation (GO:1904948)
Mus musculus, miEAA, GO Annotations indirect mature

microRNAs (22):
mmu-miR-1192, mmu-miR-124-3p, mmu-miR-146a-5p, mmu-miR-148a-3p, mmu-miR-185-5p, mmu-miR-19b-3p, mmu-miR-200a-3p, mmu-miR-203-5p, mmu-miR-26a-5p, mmu-miR-324-3p, mmu-miR-329-3p, mmu-miR-362-3p, mmu-miR-434-3p, mmu-miR-466f-3p, mmu-miR-466i-3p, mmu-miR-471-3p, mmu-miR-488-3p, mmu-miR-495-3p, mmu-miR-680, mmu-miR-690, mmu-miR-9-5p, mmu-miR-98-5p
